# Interneurons

Organism: Homo sapiens
Source: Enrichr library PanglaoDB Augmented 2021
Set type: marker genes of a cell type
Resource: https://panglaodb.se/

Genes (305):
TRIM9, GABRA4, NDNF, PIANP, RORB, CCK, PCBP3, CHST1, ABAT, ZDHHC17, HLF, LRRTM3, TIMELESS, ARHGAP21, OPRM1, GAL, ATP2B3, GAP43, TTBK1, CPLX1, FCHSD2, C11orf87, FRYL, PPFIA2, DNM3,
DLX1, SYT1, GAD2, ADGRA1, CALB2, RPRML, CELF4, SCN2B, KCNC1, SYP, PRKCD, LHX3, RGS8, CDK5R2, TMEM132D, SULT4A1, VEGFD, RAB3B, ACBD5, PDP1, RAB26, RBFOX1, ARX, RGS10, CSRNP3,
CXCL14, CACNG2, ZIC4, VSTM2A, SLC17A7, NDRG4, DCAF7, PRKCG, KIF1A, CRHR1, AGAP1, TMEM151B, CACNA1B, CELF5, SLC12A5, TMEM59L, TCEAL5, LY6G6E, CLDN9, RORA, PNOC, PTPN4, TMEM163, GDAP1L1, KCNA2,
ADCY8, OXR1, AQP4, EVX1, DNAJC6, FRRS1L, CDH4, PCF11, APOC3, CPLX2, CPNE5, RAB15, DLGAP1, TH, LHX5, RIT2, FBXO11, SV2B, TAGLN3, BSN, SLC36A1, NAT14, IDS, OPCML, SLC22A15,
SRGAP1, AKAP8L, NCAN, SHOX2, DDN, POU2F2, LYNX1, EML5, CRH, SLC35F1, PTPN5, SH3GL2, CDHR1, SRGAP3, UNC13A, LMO3, CAMK4, PARM1, GATA2, ELAVL3, SCAMP1, STMN2, ADARB1, ELAVL4, DEPTOR,
SLC17A6, CTNND2, ACTL6B, CCN2, CHAT, NPTXR, ETV1, CASK, HTR3A, SHISA8, NPY, PACSIN1, ZDHHC22, LRRTM1, PCSK2, VSTM2B, GRIN2D, GAD1, TMEM179, LPGAT1, SLC8A2, CELF3, EN1, ADGRB3, EID2,
TCEAL3, IGSF21, NRGN, ATG12, ADORA2A, PSD3, LHX1, GABRA5, NCALD, MAP2, GABBR2, PDE4A, INAFM1, ERC2, DZANK1, CACNB1, TACR1, TRH, AMER2, VIP, OLFM3, MMD2, SYT7, NXPH4, LHX6,
RELN, HSPA12A, SCRT1, SNAP25, ILDR2, HTR5A, SYT13, PITX1, DHRS3, PLPPR5, CDKL5, CALN1, KCNK9, CCDC136, GABRG2, GRM5, FBXW11, PCP4L1, FAM81A, BACE1, CAMK2A, SCN8A, MAGEE1, NRXN1, KIF5A,
CACNG7, KCNMA1, CA10, SYT4, SPTY2D1, ADGRL2, RAMP3, SYN1, NMB, NRIP3, NEFM, SLC5A7, KCNC2, ABR, LINGO1, PSD2, PDE1A, NOL4, RGS7BP, STMN4, VGF, PAX2, GRIA4, CLVS2, CTNNA2,
NBEA, CHN1, CGA, GRM3, KCNQ5, CNTN2, ISCA1, RGS17, HPCAL4, PTPN3, SNAP91, RGMA, AAK1, PRKCB, MAPK4, PLCB4, SLITRK1, SPOCK3, ELMO1, DLX2, SST, TSHB, CAMKV, DISP2, ISL1,
TMEM196, BRINP1, CADM2, NXPH1, TCEAL6, ADCY1, SNCB, ABCC5, LY6H, HPCA, ACSL4, CDK17, SLC16A1, DLX5, SEMA3E, TCEAL2, SYNPR, GRM1, VLDLR, PVALB, ASTN1, NTNG1, CALB1, HAP1, VSX2,
L1CAM, GNG4, NRN1, SHISA9, CDH22, LYPD1, SURF1, PTPRO, NRSN2, FGF12, GDA, ADCYAP1R1, PCDH8, HIVEP2, CACNA1I, PHYHIPL, PAK5, PITX2, RAB3C, GRIA2, ST8SIA3, CACNA1E, SHISA6, NOS1, PAX6,
KCNIP2, KCNJ9, KCNQ2, BRINP2, EOMES
